microRNA set: Ether lipid metabolism
Species: Rattus norvegicus
Database: miEAA, KEGG mature

microRNAs (1):
- rno-miR-139-5p
